Organism: Mus musculus
Source: Alliance of Genome Resources curated wild-type expression (part 1 of 4)
Aspect: anatomical structure
Further genes annotated only to more specific terms: 3197

Genes expressed here (1495):
- 1700025G04Rik: (TS23, RNA in situ) PMID:21267068
- 9030624G23Rik: (TS17, RNA in situ) PMID:20059953; (TS19, RNA in situ) PMID:20059953
- 9530018H14Rik: (TS19, RT-PCR) PMID:26633036
- Aard: (TS28, RT-PCR) PMID:17486547; (TS21, RT-PCR) PMID:17486547
- Abcb10: (TS21, RNA in situ) PMID:10835348
- Abcc1: (TS15, RNA in situ) PMID:12466855
- Abcf3: (TS23, RNA in situ) PMID:21267068
- Acan: (TS19, RT-PCR) PMID:28169396
- Acd: (TS19, RNA in situ) PMID:19660449
- Ackr1 (atypical chemokine receptor 1): (TS20, immunohistochemistry) PMID:11444905
- Actc1: (TS19, RNA in situ) PMID:2552320
- Acvr2a: (TS21, RNA in situ) PMID:7821227
- Acvr2b: (TS21, RNA in situ) PMID:7821227
- Adamts1: (TS22, RNase protection) PMID:12049787; (TS22, RNA in situ) PMID:12466854; 12 more
- Adamts15: (TS20, RNA in situ) PMID:35962790; (TS21, RNA in situ) PMID:35962790
- Adamts16: (TS23, RNA in situ) PMID:21267068
- Adamts5: (TS22, RNA in situ) PMID:12466854; (TS17, RNA in situ) PMID:12466854; 1 more
- Adamtsl2: (TS26, western) PMID:29758265
- Adarb1: (TS17, RNA in situ) PMID:12466854
- Adgra2 (adhesion G protein-coupled receptor A2): (TS17, RNA in situ) PMID:18848646; (TS23, northern) PMID:21282641
- Adgra3: (TS17, RNA in situ) PMID:18848646
- Ago1: (TS19, RNA in situ) PMID:16036130; (TS22, RNA in situ) PMID:16036130
- Ago2: (TS22, RNA in situ) PMID:16036130; (TS19, RNA in situ) PMID:16036130
- Ago3: (TS19, RNA in situ) PMID:16036130; (TS22, RNA in situ) PMID:16036130
- Ago4 (argonaute RISC catalytic subunit 4): (TS22, RNA in situ) PMID:16036130
- Agpat3 (1-acylglycerol-3-phosphate O-acyltransferase 3): (TS17, RNA in situ) PMID:12466854
- Agtr2: (TS22, RT-PCR) PMID:24288149; (TS17, RT-PCR) PMID:24288149; 1 more
- Ahdc1: (TS24, RT-PCR) PMID:25574029; (TS19, RT-PCR) PMID:25574029
- Ahr (aryl-hydrocarbon receptor): (TS19, RNA in situ) PMID:8589437
- Aimp1: (TS15, RNA in situ) PMID:11232242
- Aire (autoimmune regulator): (TS22, RNA in situ) PMID:12466854
- Akap13: (TS15, immunohistochemistry) PMID:20139090
- Akr1a1: (TS15, RNA in situ) PMID:10842086
- Aktip: (TS21, northern) PMID:9383278
- Aldh1a2: (TS20, RNA in situ) PMID:22387209
- Alk: (TS23, immunohistochemistry) PMID:16458083
- Alx1: (TS15, RNA in situ) PMID:20059953; (TS17, RNA in situ) PMID:19598128; 2 more
- Alx3: (TS17, RNA in situ) PMID:9676189; (TS17, RNA in situ) PMID:20059953; 2 more
- Alx4: (TS15, RNA in situ) PMID:20059953; (TS17, RNA in situ) PMID:20059953; 1 more
- Alyref: (TS17, RNA in situ) PMID:20059953; (TS15, RNA in situ) PMID:20059953; 1 more
- Amfr: (TS20, RNA in situ) PMID:18537943
- Amh: (TS20, RT-PCR) PMID:19359476
- Amigo1: (TS17, RNA in situ) PMID:18848646
- Ampd1: (TS28, RT-PCR) PMID:15474286; (TS23, RT-PCR) PMID:15474286; 2 more
- Anapc2: (TS28, RNA in situ) PMID:15226823
- Ank1: (TS19, RNA in situ) PMID:20142475
- Ankrd10: (TS17, RNA in situ) PMID:20059953
- Ankrd55: (TS19, RNA in situ) PMID:20059953
- Ankrd6: (TS17, RNA in situ) PMID:20059953; (TS19, RNA in situ) PMID:20059953
- Ano1: (TS23, RNA in situ) PMID:17911046; (TS18, RT-PCR) PMID:17911046
- Antxr1: (TS23, RT-PCR) PMID:32244499; (TS21, RT-PCR) PMID:32244499; 3 more
- Anxa5: (TS23, RNA in situ) PMID:21267068
- Apcdd1: (TS19, RNA in situ) PMID:20510229
- Apln: (TS19, RNA in situ) PMID:17412318
- Aplnr: (TS19, RNA in situ) PMID:17412318
- App (amyloid beta precursor protein): (TS22, RNA in situ) PMID:12466854; (TS17, RNA in situ) PMID:12466854
- Arf4: (TS23, RNA in situ) PMID:21267068
- Arhgap17: (TS19, RNA in situ) PMID:20059953
- Arid1a: (TS20, RNA in situ) PMID:11318604
- Arid3a (AT-rich interaction domain 3A): (TS19, RNA in situ) PMID:20059953; (TS15, RNA in situ) PMID:20059953
- Arid3b: (TS19, RNA in situ) PMID:20059953
- Arid5b: (TS16, RNA in situ) PMID:11404092; (TS15, RNA in situ) PMID:11404092
- Arl13b (ADP-ribosylation factor-like 13B): (TS20, immunohistochemistry) PMID:34486668
- Arl6: (TS20, RNA in situ) PMID:27170093
- Arnt: (TS25, RNA in situ) PMID:12502753; (TS21, RNA in situ) PMID:12502753; 2 more
- Arnt2: (TS25, RNA in situ) PMID:12502753; (TS19, RNA in situ) PMID:12502753; 2 more
- Arx: (TS19, RNA in situ) PMID:17932502
- Asap1: (TS17, RNA in situ) PMID:20059953; (TS15, RNA in situ) PMID:20059953; 1 more
- Asb10: (TS19, RNA in situ) PMID:20059953
- Asb4: (TS17, RNA in situ) PMID:20059953; (TS15, RNA in situ) PMID:20059953; 1 more
- Asb6 (ankyrin repeat and SOCS box-containing 6): (TS19, RNA in situ) PMID:20059953
- Asb8 (ankyrin repeat and SOCS box-containing 8): (TS19, RNA in situ) PMID:20059953
- Asb9: (TS19, RNA in situ) PMID:20059953
- Ash2l: (TS19, RNA in situ) PMID:20059953; (TS17, RNA in situ) PMID:20059953
- Asnsd1: (TS23, RNA in situ) PMID:21267068
- Asph: (TS20, RNA in situ) PMID:24768550; (TS19, RNA in situ) PMID:24768550
- Ate1: (TS17, knock-in reporter) PMID:12098698
- Atf1: (TS17, RNA in situ) PMID:20059953; (TS15, RNA in situ) PMID:20059953
- Atf2: (TS19, RNA in situ) PMID:20059953
- Atf4: (TS15, RNA in situ) PMID:20059953; (TS17, RNA in situ) PMID:20059953; 10 more
- Atf7ip: (TS19, RNA in situ) PMID:20059953
- Atoh8: (TS20, knock-in reporter) PMID:23836893
- Atp2b3: (TS24, RNA in situ) PMID:10434059
- Atp5pf: (TS22, RNA in situ) PMID:12466854; (TS17, RNA in situ) PMID:12466854
- Atp5po: (TS22, RNA in situ) PMID:12466854; (TS17, RNA in situ) PMID:12466854
- Atp6v1b1: (TS23, RNA in situ) PMID:21267068
- Atp6v1b2: (TS17, RNA in situ) PMID:14720510
- Atxn7: (TS19, immunohistochemistry) PMID:12039035; (TS21, immunohistochemistry) PMID:12039035; 3 more
- Axin2: (TS17, RNA in situ) PMID:11809808; (TS15, RNA in situ) PMID:11809808
- B3galt5: (TS17, RNA in situ) PMID:12466854
- B3gnt2 (UDP-GlcNAc:betaGal beta-1,3-N-acetylglucosaminyltransferase 2): (TS19, northern) PMID:11210191
- Bace2: (TS17, RNA in situ) PMID:12466854
- Bach1: (TS17, RNA in situ) PMID:12466854
- Bag1: (TS22, RNA in situ) PMID:11804787; (TS21, RNA in situ) PMID:11804787; 3 more
- Bambi: (TS23, RNA in situ) PMID:21267068; (TS17, RNA in situ) PMID:11165491
- Bard1: (TS17, RNA in situ) PMID:20059953; (TS19, RNA in situ) PMID:20059953
- Barx1: (TS19, RNA in situ) PMID:37272420
- Barx2: (TS19, RNA in situ) PMID:9122247; (TS19, RNA in situ) PMID:20059953
- Basp1: (TS15, RNA in situ) PMID:20059953; (TS17, RNA in situ) PMID:20059953; 1 more
- Bcl11a: (TS20, knock-in reporter) PMID:27453576
- Bcl2a1a: (TS19, RT-PCR) PMID:8952545; (TS26, RT-PCR) PMID:8952545; 3 more
- Bcl2l1: (TS23, RT-PCR) PMID:8952545; (TS26, RT-PCR) PMID:8952545; 3 more
- Bcor: (TS15, RNA in situ) PMID:17344103
- Betalinc1: (TS23, RT-PCR) PMID:26944677
- Bex1: (TS23, immunohistochemistry) PMID:26586200
- Bhlhe23: (TS19, RNA in situ) PMID:20059953
- Bhlhe41: (TS17, RNA in situ) PMID:12175508; (TS19, RNA in situ) PMID:12175508
- Bin3: (TS17, RNA in situ) PMID:12533789
- Bmp2 (bone morphogenetic protein 2): (TS23, northern) PMID:2226202; (TS21, RNA in situ) PMID:19327734; 14 more
- Bmp4: (TS17, RNA in situ) PMID:19393343; (TS17, RNA in situ) PMID:11165491; 10 more
- Bmp6: (TS27, northern) PMID:2734307; (TS26, northern) PMID:2734307; 1 more
- Bmp7: (TS17, RNA in situ) PMID:15843411; (TS17, RNA in situ) PMID:19393343; 2 more
- Bmpr1a: (TS20, RNA in situ) PMID:19327734; (TS20, RNA in situ) PMID:15342482; 8 more
- Bmpr1b: (TS20, RNA in situ) PMID:10631182; (TS20, RNA in situ) PMID:15342482; 7 more
- Bmpr2: (TS21, RNA in situ) PMID:15342482; (TS19, RT-PCR) PMID:18087045; 4 more
- Bnc1: (TS19, RNA in situ) PMID:20059953
- Bnc2: (TS24, knock-in reporter) PMID:19706529
- Bnip3: (TS17, RNA in situ) PMID:15979417
- Boc: (TS19, RNA in situ) PMID:11891987; (TS17, RNA in situ) PMID:11782431; 2 more
- Bod1l: (TS21, RNA in situ) PMID:31169497; (TS19, RNA in situ) PMID:31169497; 1 more
- Bok: (TS17, RNA in situ) PMID:11741941
- Bpnt1: (TS19, RNA in situ) PMID:20059953; (TS15, RNA in situ) PMID:20059953
- Brd4: (TS22, western) PMID:34700039
- Brdt: (TS19, RNA in situ) PMID:20059953
- Brpf1: (TS19, knock-in reporter) PMID:24646517; (TS21, knock-in reporter) PMID:24646517
- Brwd1: (TS17, RNA in situ) PMID:12466854; (TS17, RNA in situ) PMID:12889071; 1 more
- Btf3: (TS19, RNA in situ) PMID:20059953; (TS17, RNA in situ) PMID:20059953; 1 more
- Btg1: (TS19, RNA in situ) PMID:20059953; (TS17, RNA in situ) PMID:20059953
- Btg3: (TS22, RNA in situ) PMID:12466854; (TS17, RNA in situ) PMID:12466854
- C1d: (TS15, RNA in situ) PMID:20059953; (TS19, RNA in situ) PMID:20059953; 1 more
- C1qtnf3: (TS23, RNA in situ) PMID:21267068
- C2cd2: (TS17, RNA in situ) PMID:12466854; (TS22, RNA in situ) PMID:12466854
- C2cd3: (TS19, western) PMID:34211969
- Cab39l: (TS20, RNA in situ) PMID:27173853
- Camk2a: (TS23, RNA in situ) PMID:21267068
- Camk2g: (TS24, RT-PCR) PMID:40602408
- Capn1: (TS26, western) PMID:23935533; (TS24, western) PMID:23935533
- Capn2: (TS17, RNA in situ) PMID:18415939
- Capn6 (calpain 6): (TS26, western) PMID:23935533; (TS24, western) PMID:23935533; 4 more
- Carhsp1: (TS15, RNA in situ) PMID:20059953
- Carm1: (TS19, RNA in situ) PMID:20059953; (TS15, RNA in situ) PMID:20059953; 1 more
- Casp3: (TS24, western) PMID:29203883
- Cbfb: (TS15, RNA in situ) PMID:20059953; (TS26, western) PMID:12434152; 2 more
- Cbr1: (TS17, RNA in situ) PMID:12466854; (TS22, RNA in situ) PMID:12466854
- Cbr3 (carbonyl reductase 3): (TS22, RNA in situ) PMID:12466854; (TS17, RNA in situ) PMID:12466854
- Cbs (cystathionine beta-synthase): (TS15, RNA in situ) PMID:12588964; (TS20, RNA in situ) PMID:12588964; 3 more
- Cbx2: (TS19, RNA in situ) PMID:9312051; (TS19, RNA in situ) PMID:20059953; 1 more
- Cbx3: (TS15, RNA in situ) PMID:20059953; (TS19, RNA in situ) PMID:20059953; 1 more
- Ccdc134: (TS21, western) PMID:29115376
- Ccdc80: (TS27, northern) PMID:15325258; (TS25, northern) PMID:15325258
- Ccdc88a: (TS17, RNA in situ) PMID:15882442; (TS19, RNA in situ) PMID:15882442
- Ccl9: (TS19, RT-PCR) PMID:18087045
- Ccn4: (TS17, RNA in situ) PMID:16870172
- Ccnc: (TS19, RNA in situ) PMID:20059953
- Ccnt1: (TS19, RNA in situ) PMID:20059953; (TS15, RNA in situ) PMID:20059953; 1 more
- Ccr1: (TS19, RT-PCR) PMID:18087045
- Cct3: (TS15, RNA in situ) PMID:15703188; (TS17, RNA in situ) PMID:15703188
- Cct8 (chaperonin containing TCP1 subunit 8): (TS22, RNA in situ) PMID:12466854; (TS17, RNA in situ) PMID:12466854
- Cd44 (CD44 antigen): (TS20, RT-PCR) PMID:8702806; (TS16, RT-PCR) PMID:8702806; 5 more
- Cdc45: (TS15, RNA in situ) PMID:11578863
- Cdc5l: (TS17, RNA in situ) PMID:20059953; (TS19, RNA in situ) PMID:20059953
- Cdca4: (TS19, RNA in situ) PMID:16546331; (TS17, RNA in situ) PMID:16546331
- Cdh11: (TS24, northern) PMID:9675053; (TS26, northern) PMID:9675053; 3 more
- Cdh15: (TS22, northern) PMID:9675053; (TS27, northern) PMID:9675053; 2 more
- Cdh4: (TS20, immunohistochemistry) PMID:9224674
- Cdh6: (TS24, northern) PMID:9675053; (TS26, northern) PMID:9675053; 1 more
- Cdk2: (TS19, RNA in situ) PMID:20059953; (TS15, RNA in situ) PMID:20059953
- Cdk4: (TS17, RNA in situ) PMID:12533789; (TS17, RNA in situ) PMID:20059953; 2 more
- Cdk5r1 (cyclin dependent kinase 5, regulatory subunit 1): (TS22, immunohistochemistry) PMID:9438340
- Cdk9: (TS19, RNA in situ) PMID:20059953; (TS15, RNA in situ) PMID:20059953; 1 more
- Cdkn1c: (TS17, RNA in situ) PMID:28196404; (TS17, RNA in situ) PMID:12533789; 5 more
- Cdkn2c: (TS19, RNA in situ) PMID:20059953
- Cdx1: (TS15, RNA in situ) PMID:11784033
- Cebpz (CCAAT/enhancer binding protein zeta): (TS15, RNA in situ) PMID:20059953; (TS19, RNA in situ) PMID:20059953
- Celf1 (CUGBP, Elav-like family member 1): (TS22, western) PMID:11158314; (TS18, knock-in reporter) PMID:17130239; 2 more
- Celf2: (TS22, western) PMID:11158314
- Celf4: (TS22, western) PMID:11158314
- Cers2 (ceramide synthase 2): (TS19, RNA in situ) PMID:20059953
- Cfap298: (TS17, RNA in situ) PMID:12466854; (TS22, RNA in situ) PMID:12466854
- Cfap410: (TS17, RNA in situ) PMID:12466854; (TS22, RNA in situ) PMID:12466854
- Cflar: (TS23, RNA in situ) PMID:21267068
- Chad: (TS22, RNA in situ) PMID:26077908
- Chaf1b: (TS17, RNA in situ) PMID:12466854; (TS22, RNA in situ) PMID:12466854
- Chd2: (TS23, knock-in reporter) PMID:18386809
- Chd8: (TS17, RNA in situ) PMID:15367660
- Chmp2a: (TS19, RT-PCR) PMID:37573008; (TS17, RT-PCR) PMID:37573008
- Chmp2b: (TS19, RT-PCR) PMID:37573008; (TS17, western) PMID:37573008; 2 more
- Chmp4b: (TS19, western) PMID:37573008; (TS17, RT-PCR) PMID:37573008; 2 more
- Chmp6: (TS19, western) PMID:37573008; (TS17, RT-PCR) PMID:37573008; 2 more
- Chmp7: (TS19, RT-PCR) PMID:37573008; (TS17, RT-PCR) PMID:37573008
- Chodl: (TS17, RNA in situ) PMID:12466854
- Chrd: (TS19, RNA in situ) PMID:10767089; (TS17, RNA in situ) PMID:10767089
- Chrna1 (cholinergic receptor nicotinic alpha 1 subunit): (TS23, RNA in situ) PMID:21267068; (TS20, RNA in situ) PMID:1421527
- Chuk: (TS26, western) PMID:22351927
- Cited1 (Cbp/p300-interacting transactivator with Glu/Asp-rich carboxy-terminal domain 1): (TS19, RNA in situ) PMID:20059953; (TS17, RNA in situ) PMID:20059953
- Cited2: (TS17, knock-in reporter) PMID:15750185; (TS17, RNA in situ) PMID:19598128
- Cited4: (TS19, RNA in situ) PMID:20059953; (TS15, RNA in situ) PMID:20059953
- Ckm: (TS25, northern) PMID:8993831
- Cks1b: (TS17, RNA in situ) PMID:12533789
- Cldn14: (TS22, RNA in situ) PMID:12466854
- Cldn17: (TS15, RNA in situ) PMID:12466855
- Cldn6: (TS17, RNA in situ)
- Clec3b: (TS27, RT-PCR) PMID:9705231; (TS27, northern) PMID:9705231
- Clec7a: (TS23, RNA in situ) PMID:21267068
- Clic6 (chloride intracellular channel 6): (TS22, RNA in situ) PMID:12466854
- Clip2: (TS17, RNA in situ) PMID:20059953; (TS15, RNA in situ) PMID:20059953
- Clmn: (TS23, RNA in situ) PMID:21267068
- Clpb: (TS19, RNA in situ) PMID:20059953; (TS17, RNA in situ) PMID:20059953
- Cnbp: (TS14, RNA in situ) PMID:12706888; (TS16, RNA in situ) PMID:12706888; 4 more
- Cndp2: (TS17, RNA in situ) PMID:12533789
- Cngb1 (cyclic nucleotide gated channel beta 1): (TS23, RNA in situ) PMID:21267068
- Cnn3: (TS23, RNA in situ) PMID:21267068
- Cnot9: (TS17, RNA in situ) PMID:20059953; (TS19, RNA in situ) PMID:20059953
- Cobll1: (TS15, RNA in situ) PMID:14512015
- Col10a1 (collagen, type X, alpha 1): (TS22, RNA in situ) PMID:15042706; (TS24, RNA in situ) PMID:15042706; 10 more
- Col11a1: (TS22, northern) PMID:8952549; (TS26, RT-PCR) PMID:8563024; 6 more
- Col11a2: (TS21, RNA in situ) PMID:9560475; (TS26, northern) PMID:8563024
- Col12a1: (TS19, immunohistochemistry) PMID:8334298
- Col13a1 (collagen, type XIII, alpha 1): (TS23, RNA in situ) PMID:21267068
- Col14a1: (TS23, RNA in situ) PMID:21267068
- Col15a1: (TS21, immunohistochemistry) PMID:11827796; (TS28, immunohistochemistry) PMID:11827796
- Col17a1 (collagen, type XVII, alpha 1): (TS19, RNA in situ) PMID:20510229
- Col19a1: (TS26, RT-PCR) PMID:9202028
- Col1a1: (TS22, RNA in situ) PMID:15042706; (TS24, RNA in situ) PMID:15042706
- Col1a2: (TS16, RT-PCR) PMID:8305476; (TS26, RT-PCR) PMID:8305476; 4 more
- Col23a1: (TS20, RNA in situ) PMID:16728390; (TS19, RNA in situ) PMID:16728390
- Col26a1: (TS23, RNA in situ) PMID:21267068
- Col2a1 (collagen, type II, alpha 1): (TS24, RT-PCR) PMID:8305476; (TS27, RT-PCR) PMID:33707608; 14 more
- Col5a1: (TS26, northern) PMID:8563024; (TS26, northern) PMID:9582436
- Col5a2: (TS26, northern) PMID:8563024
- Col6a1: (TS17, RNA in situ) PMID:12466854; (TS25, immunohistochemistry) PMID:24563484; 2 more
- Col6a2: (TS17, RNA in situ) PMID:12466854
- Col6a3: (TS25, western) PMID:24563484; (TS25, immunohistochemistry) PMID:24563484
- Col9a1: (TS26, northern) PMID:8952549; (TS16, RT-PCR) PMID:8305476; 7 more
- Cop1: (TS21, western) PMID:31092598
- Cops5: (TS15, RNA in situ) PMID:20059953
- Cops8: (TS15, immunohistochemistry) PMID:14636993
- Coro1b: (TS23, immunohistochemistry) PMID:23562652
- Cox4i1: (TS23, northern) PMID:9559644
- Crabp1: (TS22, RNA in situ) PMID:1333403; (TS17, RNA in situ) PMID:12533789; 4 more
- Crabp2: (TS21, northern) PMID:2166951; (TS20, RNA in situ) PMID:1333403; 1 more
- Creb1: (TS15, RNA in situ) PMID:20059953; (TS19, RNA in situ) PMID:20059953
- Creb3: (TS19, RNA in situ) PMID:20059953
- Crebbp: (TS19, western) PMID:26633036; (TS17, RNA in situ) PMID:19598128; 1 more
- Crim1: (TS23, knock-in reporter) PMID:17106887
- Crtap: (TS22, northern) PMID:10429950
- Crtc1: (TS19, RNA in situ) PMID:20059953
- Crtc2 (CREB regulated transcription coactivator 2): (TS19, RNA in situ) PMID:20059953
- Cryaa: (TS22, RNA in situ) PMID:12466854
- Cryzl1: (TS17, RNA in situ) PMID:12466854
- Csde1: (TS19, RNA in situ) PMID:20059953; (TS15, RNA in situ) PMID:20059953; 1 more
- Csf1r: (TS19, RNA in situ) PMID:10381505
- Csk: (TS18, RNA in situ) PMID:15979417
- Csnk1d: (TS17, RNA in situ) PMID:12533789
- Cstb: (TS22, RNA in situ) PMID:12466854; (TS17, RNA in situ) PMID:12466854
- Ctbp1 (C-terminal binding protein 1): (TS17, RNA in situ) PMID:20059953; (TS19, RNA in situ) PMID:20059953
- Ctbp2: (TS19, RNA in situ) PMID:20059953; (TS15, RNA in situ) PMID:20059953; 1 more
- Ctcf: (TS20, RNA in situ) PMID:21288905
- Ctdsp2: (TS23, RNA in situ) PMID:21267068
- Ctf1: (TS27, RT-PCR) PMID:8755479; (TS21, RNA in situ) PMID:8755479; 1 more
- Ctnnal1: (TS17, knock-in reporter) PMID:32258033; (TS15, knock-in reporter) PMID:32258033
- Ctnnb1: (TS15, RNA in situ) PMID:20059953; (TS17, RNA in situ) PMID:20059953; 2 more
- Ctnnbl1: (TS15, RNA in situ) PMID:20059953; (TS17, RNA in situ) PMID:20059953
- Ctsk (cathepsin K): (TS26, northern) PMID:8814310; (TS24, northern) PMID:8814310
- Cttnbp2: (TS23, RNA in situ) PMID:21267068
- Cxadr: (TS17, RNA in situ) PMID:12466854
- Cxcl14: (TS19, RNA in situ) PMID:20510229
- Cxxc1: (TS17, RNA in situ) PMID:20059953
- Cyba: (TS24, RT-PCR) PMID:10447107; (TS22, RT-PCR) PMID:10447107
- Cycs (cytochrome c, somatic): (TS26, western) PMID:22351927
- Cyp26b1: (TS19, northern) PMID:11520679
- D16Ertd472e: (TS17, RNA in situ) PMID:12466854
- Dab1: (TS21, immunohistochemistry) PMID:9009273
- Dach1: (TS17, RNA in situ) PMID:9651501; (TS18, RNA in situ) PMID:9915577; 8 more
- Dbp: (TS15, RNA in situ) PMID:20059953; (TS19, RNA in situ) PMID:20059953; 1 more
- Dcaf7: (TS17, RNA in situ) PMID:16887337
- Dcn: (TS22, northern) PMID:11357198; (TS21, northern) PMID:11357198; 1 more
- Dcp1a: (TS17, RNA in situ) PMID:20059953; (TS19, RNA in situ) PMID:20059953; 1 more
- Ddah1: (TS20, RNA in situ) PMID:19757398; (TS22, RNA in situ) PMID:19757398; 1 more
- Ddah2: (TS17, RNA in situ) PMID:19757398; (TS22, RNA in situ) PMID:19757398; 1 more
- Ddx1: (TS17, RNA in situ) PMID:12533789
- Ddx20: (TS15, RNA in situ) PMID:20059953; (TS17, RNA in situ) PMID:20059953
- Ddx21: (TS17, RNA in situ) PMID:12533789
- Ddx3x: (TS23, RNA in situ) PMID:8948440; (TS19, RT-PCR) PMID:9021147
- Ddx52: (TS17, RNA in situ) PMID:16870172
- Ddx54: (TS17, RNA in situ) PMID:20059953; (TS15, RNA in situ) PMID:20059953
- Ddx59: (TS19, RNA in situ) PMID:23972372
- Dek: (TS17, RNA in situ) PMID:20059953; (TS19, RNA in situ) PMID:20059953
- Depdc1b: (TS15, RNA in situ) PMID:20059953
- Depdc5: (TS19, RNA in situ) PMID:20059953
- Derl3: (TS22, knock-in reporter) PMID:11422294; (TS23, knock-in reporter) PMID:11422294; 1 more
- Des: (TS26, western) PMID:23935533; (TS20, immunohistochemistry) PMID:9428409
- Dgcr2 (DiGeorge syndrome critical region gene 2): (TS17, RNA in situ) PMID:11804793; (TS15, RNA in situ) PMID:9107688; 1 more
- Dgcr8: (TS18, RNA in situ) PMID:12705904
- Dgkz: (TS21, RNA in situ) PMID:9657393; (TS19, RNA in situ) PMID:9657393; 1 more
- Dhfr: (TS21, RNase protection) PMID:1989904
- Dicer1: (TS19, RNA in situ) PMID:16036130
- Dido1: (TS17, RNA in situ) PMID:10393935
- Disp1: (TS14, RNA in situ) PMID:12372258
- Dkk1: (TS19, RNA in situ) PMID:20510229; (TS19, RNA in situ) PMID:10495270; 2 more
- Dkk3 (dickkopf WNT signaling pathway inhibitor 3): (TS17, RNA in situ) PMID:16870172
- Dlg1: (TS17, immunohistochemistry) PMID:11238884; (TS17, knock-in reporter) PMID:11238884
- Dlk1: (TS20, RNA in situ) PMID:24860997
- Dll1: (TS19, knock-in reporter) PMID:10473134
- Dlx1: (TS19, RNA in situ) PMID:20510229
- Dlx2: (TS15, RNA in situ) PMID:9671575
- Dlx3: (TS19, RNA in situ) PMID:20059953
- Dlx5: (TS17, RNA in situ) PMID:12533789; (TS20, RNA in situ) PMID:8702182; 5 more
- Dlx6 (distal-less homeobox 6): (TS19, RT-PCR) PMID:22442009; (TS19, RT-PCR) PMID:22914741; 1 more
- Dmd: (TS20, knock-in reporter) PMID:9626497; (TS22, knock-in reporter) PMID:9626497; 1 more
- Dmpk: (TS19, RT-PCR) PMID:9359635; (TS20, RT-PCR) PMID:9158137; 4 more
- Dmrt2: (TS27, RT-PCR) PMID:33707608
- Dmrta2: (TS27, RT-PCR) PMID:33707608
- Dmrtc1a: (TS21, RT-PCR) PMID:16488114
- Dmrtc2 (doublesex and mab-3 related transcription factor like family C2): (TS19, RNA in situ) PMID:20059953
- Dmtf1: (TS19, RNA in situ) PMID:20059953; (TS17, RNA in situ) PMID:20059953
- Dmxl1: (TS17, RNA in situ) PMID:41330162
- Dner: (TS23, RNA in situ) PMID:21267068
- Dnm3: (TS25, RT-PCR) PMID:15885504
- Dnm3os: (TS17, RNA in situ) PMID:18985749; (TS25, RT-PCR) PMID:15885504; 3 more
- Dnmt1: (TS15, RNA in situ) PMID:20059953; (TS19, RNA in situ) PMID:20059953; 1 more
- Dnmt3a (DNA methyltransferase 3A): (TS19, RNA in situ) PMID:20059953
- Dock1: (TS20, western) PMID:18820033
- Dock5: (TS20, western) PMID:18820033
- Dock6: (TS15, RNA in situ) PMID:21820096; (TS17, RNA in situ) PMID:21820096
- Donson: (TS17, RNA in situ) PMID:12466854
- Dop1b: (TS17, RNA in situ) PMID:12466854
- Dpf1: (TS19, RNA in situ) PMID:20059953
- Dpf2: (TS17, RNA in situ) PMID:20059953; (TS15, RNA in situ) PMID:20059953
- Drap1: (TS15, RNA in situ) PMID:20059953; (TS19, RNA in situ) PMID:20059953; 1 more
- Drg1: (TS17, RNA in situ) PMID:20059953
- Dscam: (TS17, RNA in situ) PMID:12466854
- Dusp26: (TS19, RNA in situ) PMID:20059953
- Dusp6: (TS19, RNA in situ) PMID:11960712
- Dync1i1: (TS19, RT-PCR) PMID:22914741
- Dyrk1a (dual-specificity tyrosine phosphorylation regulated kinase 1a): (TS22, RNA in situ) PMID:12466854; (TS17, RNA in situ) PMID:12466854
- Dzip1: (TS23, RNA in situ) PMID:21267068
- E2f2: (TS26, RNA in situ) PMID:9376316
- E2f5: (TS19, RNA in situ) PMID:20059953
- E2f6: (TS17, RNA in situ) PMID:20059953; (TS15, RNA in situ) PMID:20059953
- Ebf2: (TS20, RNA in situ) PMID:11944980; (TS19, RNA in situ) PMID:20059953; 1 more
- Eed: (TS19, RNA in situ) PMID:20059953
- Efna1: (TS16, RNA in situ) PMID:9831653
- Efna2: (TS16, RNA in situ) PMID:8903354
- Efna4: (TS15, RNA in situ) PMID:8903354; (TS20, RNA in situ) PMID:8903354
- Efna5 (ephrin A5): (TS21, RNA in situ) PMID:8903354; (TS16, RNA in situ) PMID:8903354
- Efnb1: (TS19, RNA in situ) PMID:15037550; (TS20, RNA in situ) PMID:7649373; 2 more
- Efnb2: (TS20, RNA in situ) PMID:24056079
- Efnb3: (TS20, RNA in situ) PMID:24056079
- Eftud2: (TS15, RNA in situ) PMID:31276534; (TS17, RNA in situ) PMID:31276534
- Egfl6: (TS24, RNA in situ) PMID:11044626
- Egr1: (TS19, RNA in situ) PMID:20059953
- Ehd1: (TS15, RNA in situ) PMID:10395801
- Ehmt2: (TS19, RNA in situ) PMID:20059953; (TS17, RNA in situ) PMID:20059953; 1 more
- Elavl1: (TS21, western) PMID:11103939; (TS17, RNA in situ) PMID:11103939; 1 more
- Elf1: (TS19, western) PMID:22340503
- Elk3 (ETS transcription factor ELK3): (TS24, RNA in situ) PMID:11287193
- Ell2: (TS19, RNA in situ) PMID:20059953
- Elob: (TS19, RNA in situ) PMID:20059953; (TS17, RNA in situ) PMID:20059953; 1 more
- Emilin3: (TS21, immunohistochemistry) PMID:14706625
- Eml4: (TS28, RNA in situ) PMID:15226823
- Emx2: (TS21, RNA in situ) PMID:1352754; (TS19, RNA in situ) PMID:20059953
- En1: (TS20, northern) PMID:2892757; (TS20, western) PMID:1680044; 9 more
- En2: (TS20, northern) PMID:2892757
- Enpp2: (TS17, RNA in situ) PMID:17366625; (TS19, RNA in situ) PMID:20059953; 2 more
- Enpp4 (ectonucleotide pyrophosphatase/phosphodiesterase 4): (TS23, RNA in situ) PMID:21267068
- Eomes (eomesodermin): (TS22, knock-in reporter) PMID:10716450; (TS21, knock-in reporter) PMID:10716450; 1 more
- Ep300: (TS20, immunohistochemistry) PMID:10610021
- Epas1: (TS23, RNA in situ) PMID:21267068; (TS17, RNA in situ) PMID:20059953; 1 more
- Epcip: (TS17, RNA in situ) PMID:12466854
- Epha2: (TS20, knock-in reporter) PMID:11287184; (TS19, RNA in situ) PMID:7609620; 1 more

Structure: limb
Identifier: EMAPA:16405
Parent terms: is a appendage
Child terms with annotated genes: forelimb (2959); hindlimb (3384); limb musculature (878); limb skeleton (1255); limb mesenchyme (1554); limb ectoderm (281); limb epithelium (90); limb skin (151); limb bone (1250); limb long bone (1225); limb joint (131); limb segment (2424); limb nerve (13); limb connective tissue (8); limb tendon (38); limb tendon primordium (11)
